GO term: actin filament-based process
Species: Drosophila melanogaster
Database: Gene Ontology annotations
Description: Any cellular process that depends upon or alters the actin cytoskeleton, that part of the cytoskeleton comprising actin filaments and their associated proteins.
Identifier: GO:0030029
Parent terms: is a cellular process
Child terms with annotated genes: actin cytoskeleton organization (270); actin filament-based movement (35); actin filament severing (7)
Aspect: biological process
Evidence codes: IDA direct assay; NAS non-traceable author statement; TAS traceable author statement

Genes annotated directly (4):
- capu (cappuccino): involved in, IDA PMID:16518391
- SCAR (SCAR): involved in, TAS PMID:15196561
- Moe (Moesin): involved in, NAS PMID:12498700
- spir (spire): involved in, IDA PMID:16518391

Further genes annotated to more specific terms (282):
Abi, Acam, Ack, Ack-like, Act42A, Act57B, Act5C, Act79B, Act87E, Act88F, Actn, Actn3, ALiX, alpha-Cat, alpha-Spec, Apc2, Arf6, Arp2, Arp3, Arpc1, Arpc2, Arpc3A, Arpc3B, Arpc4, Arpc5,
asp, ball, beta-Spec, blow, bnk, bond, bru1, brun, Bsg, bt, Btk, btsz, C3G, Cam, CanB2, capt, CCDC53, Cdc42, cdi, Ced-12, CenB1A, CG10939, CG30183, CG32264, CG32982,
CG33521, CG3588, CG3894, CG4036, CG42319, CG42673, CG43102, CG43658, CG43901, CG5023, CG5984, CG6324, CG6873, Chd64, cher, chic, cib, cindr, ck, Cog7, coro, cpa, cpb, crb, Csk,
cta, ctp, cv-c, Cyfip, DAAM, dachs, DCP2, Delta, Det, Dg, dia, didum, dyl, Dys, ed, Ehbp1, ena, Exo84, f, FER, Fhos, Fim, fliI, fln, flr,
fog, form3, Frl, fwd, fws, Galphai, Galphao, gek, Gel, ghi, Girdin, GMF, Gprk2, gukh, Hakai, Hem, Hip1, how, HSPC300, hts, if, IKKepsilon, IRSp53, jar, jbug,
jv, jvl, kel, Khc, kon, kst, kug, l(2)efl, l(2)gl, lark, Lasp, lft, LIMK1, loco, m, mask, mbc, mew, mey, Mhc, Mical, MICAL-like, Mlc-c, Mlc2, Mlp84B,
MnM, mon2, moody, Mp20, Mrtf, Msp300, mthl1, Mtl, mtm, mwh, Myo10A, Myo28B1, Myo31DF, Myo61F, Myo81F, Myo95E, mys, N, Naus, neo, nesd, nuf, Nup154, nyo, Obsc,
osk, otu, p130CAS, parvin, pav, pbl, Pi3K68D, Pi4KIIIalpha, pico, pigs, Pka-R1, Pkn, pnut, pod1, polo, Prm, psidin, Pten, puc, qua, Rab11, Rab21, Rac1, Rac2, Ret,
rhea, Rho1, RhoBTB, RhoGAP102A, RhoGAP18B, RhoGAP71E, RhoGEF2, RhoGEF3, RhoL, RhoU, robo3, Rok, rols, rt, sau, Sb, Sbf, sced, Scgdelta, scra, Sec8, SelR, Septin1, Septin2, Septin4,
Septin5, Setd3, shi, shot, Shrm, sick, sif, siz, sktl, Slik, sls, smog, sn, sns, spdi, Spn, sqh, Src42A, Src64B, Sry-alpha, ssh, sti, Strump, Svil, swa,
Swip-1, tal-1A, tal-2A, tal-3A, tal-AA, Tm1, Tm2, tmod, tn, Traf4, trio, tsr, tw, twf, twi, tyn, unc-45, up, upd1, Vav, vib, Vps4, vs, wash, WASp,
wupA, Zasp52, Zasp66, Zasp67, zip, zormin, zye
